Gene set: The genes about major depressive disorder analysis.
Species: Homo sapiens
Database: Enrichr library Enrichr Users Contributed Lists 2020
Set type: gene lists contributed by users
Resource: https://maayanlab.cloud/Enrichr

Genes (233):
ABCB1, ABCB6, ACSM1, ACYP2, ADAM19, ADCY3, ADCY6, ADK, AKT1, ANKZF1, APAF1, APOE, ARRB1, AS3MT, ATF3, ATG7, ATG9A, AVPR1B, BBOX1, BCR, BDNF, BMP7, CACNA1A, CACNA1C, CACNB2,
CADPS, CAV2, CDC42SE2, CHST11, CMYA5, CNIH4, CNR1, COMT, CPXM2, CREB1, CRHBP, CRHR1, CRHR2, CRP, CRTC1, CRY1, CSGALNACT1, CTLA4, CYP2B6, CYP2C18, CYP2C19, CYP2C9, DIO1, DISC1, DNAJB2,
DNPEP, DOCK6, DRD1, DRD4, EGF, EHD3, EHHADH, EMP1, ESR1, FANCI, FHOD1, FIGN, FKBP4, FKBP5, FOXP2, FREM3, GABBR2, GABRA4, GABRB3, GABRD, GABRG2, GAL, GHRHR, GLB1L, GLT8D1,
GNB1, GNB3, GNL3, GPR158, GPX5, GRIA1, GRIA2, GRIA4, GRIK1, GRIN2A, GRIN2B, GRM7, GRM8, GSK3B, GYPA, GYPB, GYPE, HOMER1, HSD3B1, HSD3B2, HTR1B, HTR2C, IDO1, IDO2, IGFBP3,
IKBKE, IL10, IL1B, IL33, IL6, ITIH3, ITIH4, ITPR1, KCNK2, KLHL29, LAMC2, LHFPL2, LHPP, LINC02210-CRHR1, LMAN2L, LRP5, LSAMP, MAGI1, MAOA, MAP3K13, MCTP2, MKLN1, MORC1, MTHFR, MYBPC3,
MYO3A, NAMPT, NBEAL2, NCAN, NDUFV2, NEK4, NFE2L3, NFKB1, NGF, NLGN1, NMNAT2, NPAS2, NPY, NR1D1, NR3C1, NR3C2, NRG1, NRGN, NTRK2, NTRK3, OR4B1, PAWR, PBRM1, PCLO, PDE11A,
PDE1C, PDE2A, PDE4B, PDE5A, PDE6C, PDLIM5, PGBD1, PGBD2, PHACTR3, PLD1, POMC, PON1, PRKAG2, PRKCG, PSMB4, PSMC3, PSMD9, PTPRN, PTPRR, RAPSN, RGMA, RHCG, RNF123, RPP21, RPS6KB1,
SEMA5A, SHC3, SIGMAR1, SIRT1, SLC1A2, SLC1A4, SLC25A21, SLC29A3, SLC36A1, SLC39A13, SLC6A1, SLC6A15, SLC6A3, SLC6A4, SLCO3A1, SMG7, SNAP25, SP4, SPCS1, SPI1, STK16, SV2B, SYPL1, TAL1, TBC1D21,
TBX21, TEF, TNF, TP53, TPH1, TPH2, TRIM10, TRIM26, TRIM39, TSNAX, UGT2A1, UGT2A2, UGT2B10, UGT2B11, UGT2B15, UGT2B17, UGT2B28, UGT2B4, UGT2B7, UNC13A, VCAN, VGLL2, VGLL4, VIPR2, VPS33B,
VPS8, WDR26, WDR82, XDH, YY1, ZFAND2B, ZNF804A, ZSCAN12
